# ATR-ATRIP complex

Organism: Candida dubliniensis CD36
Source: Gene Ontology annotations
Aspect: cellular component
Evidence codes: IEA electronic annotation

A protein complex that contains the protein kinase ATR and ATR-interacting protein (ATRIP) and binds single-stranded DNA; ssDNA binding affinity is increased in the presence of replication protein A.

Genes annotated directly (1):
- MEC1 (protein kinase): part of, IEA

Identifier: GO:0070310
Parent terms: is a nuclear protein-containing complex
